Relations of Homo sapiens CD180 in curated interaction databases, through Pathway Commons

CD180 interacts with LY86 (BIND/IntAct/DIP/BioGRID/HPRD) [PMID 9686597, 9763566, 21857663].